Organism: Caenorhabditis elegans
Source: Gene Ontology annotations
Aspect: molecular function
Evidence codes: IBA biological aspect of ancestor

Genes annotated directly (2):
- alkb-8 (Fe2OG dioxygenase domain-containing protein): enables, IBA
- C35D10.12 (Methyltransferase type 11 domain-containing protein): enables, IBA

GO term: tRNA (5-carboxymethyluridine(34)-5-O)-methyltransferase activity
Catalysis of the reaction: 5-(carboxymethyl)uridine34 in tRNA + S-adenosyl-L-methionine = 5-(2-methoxy-2-oxoethyl)uridine34 in tRNA + S-adenosyl-L-homocysteine. The methylation occurs on the modified base.
Identifier: GO:0106335
Parent terms: is a tRNA (uridine) methyltransferase activity
